# acetylcholine-gated cation-selective channel activity (GO:0022848)

Organism: Drosophila melanogaster
Source: FlyEnrichr library GO Molecular Function 2018
Set type: genes annotated to a Gene Ontology molecular function

Genes (10):
nAChRbeta1 nAChRbeta3 nAChRalpha2 nAChRalpha7 nAChRalpha1 nAChRalpha6 nAChRalpha3 nAChRalpha4 nAChRalpha5 nAChRbeta2
